# BL443 (EP300)

Organism: Homo sapiens
Source: Harmonizome dataset NURSA Protein Complexes
Set type: protein complex
Association: protein-protein complex associations by identification of protein in complex recovered using IP-MS
Measurement: protein complex by immuno-precipitation followed by mass spectrometry

Genes (176):
AAK1 ACTC1 ACTG1 AHNAK ANAPC1 ANAPC2 ANAPC5 ANAPC7 ARNT ATF2 ATF7 CDC16 CDC23 CDC27 CDC5L CEP350 CHAF1B CHD4 CKAP5 CLTC CREBBP CSNK2A1 CSNK2A2 DAB2 DCAF6
DDB1 DDX17 DDX21 DDX24 DDX50 DNAH8 DNAJA1 DNAJC9 DYNC1H1 DYNC1LI1 EEF1A1 EIF4A1 ELAVL1 EP300 FLNA FLNB FOXC1 GOLGA5 GTF2I H1-3 H2AC15 H2AC8 H2BC17 HERC1 HIF1A
HIRA HIVEP2 HLTF HNRNPA1 HNRNPA2B1 HNRNPA3 HNRNPAB HNRNPC HNRNPF HNRNPK HNRNPM HNRNPR HNRNPU HSPA1A HSPA1B HSPA1L HSPA5 HSPA6 HSPA8 HSPA9 HSPB1 ILF2 JUNB KPNA2 LMNA
MAD1L1 MATR3 MBD3 MCM7 MDC1 MKI67 MRE11 MZT2B NBN NEDD1 NOL9 NOLC1 NONO NPM1 NUMA1 OGT PAF1 PARP1 PAWR PAXIP1 PCBP1 PELP1 PRRC2C PTBP1 RBM39
RBM7 RCOR1 REPS1 RFC3 RIF1 RPL12 RPL13 RPL18 RPL21 RPL22 RPL27A RPL29 RPL3 RPL4 RPL5 RPL7 RPL8 RPLP1 RPLP2 RPS13 RPS14 RPS16 RPS18 RPS19 RPS25
RPS3 RPS3A RPS4Y1 RUVBL1 RUVBL2 SENP3 SF3A1 SFPQ SHANK2 SMARCA4 SMARCC2 SMC1A SNRPE SPEN SPTAN1 SPTBN1 SQSTM1 TAF6 TARDBP TBL1X TCOF1 TEX10 TJP1 TJP2 TMPO
TOP2A TP53BP1 TPR TRIP12 TSPYL1 TSPYL2 TUBA1B TUBA3C TUBA3E TUBB TUBB3 TUBB4B TUBG1 TUBG2 TUBGCP2 TUBGCP3 TUBGCP4 TUBGCP5 TUBGCP6 U2AF2 USP28 XRCC6 ZMYND8 ZNF592 ZNF687
ZNF692
